Organism: Homo sapiens
Source: Harmonizome dataset HPO Gene-Disease Associations
Set type: phenotype
Association: gene-phenotype associations by mapping disease genes to disease phenotypes
Measurement: association by data aggregation

Genes (14):
- BMP2 (bone morphogenetic protein 2)
- BMPR1B (bone morphogenetic protein receptor type 1B)
- GATA1 (GATA binding protein 1)
- GDF5 (growth differentiation factor 5)
- GJA1 (gap junction protein alpha 1)
- H19 (H19 imprinted maternally expressed transcript)
- HOXD13 (homeobox D13)
- MYCN (MYCN proto-oncogene, bHLH transcription factor)
- NOG (noggin)
- RBBP8 (RB binding protein 8, endonuclease)
- ROR2 (ROR family WNT receptor 2)
- RUNX2 (RUNX family transcription factor 2)
- TFAP2B (transcription factor AP-2 beta)
- WNT5A (Wnt family member 5A)

Gene list: abnormality of the middle phalanx of the 5th finger
Link: http://compbio.charite.de/hpoweb/showterm?id=HP:0004219
